Gene set: PMC9013128-NIHMS1795992-supplement-6.xlsx-ARID2 MUT Upregulated-Gene Name ARID2
Species: Homo sapiens
Database: Enrichr library Rummagene transcription factors
Study: PMC9013128
Set type: gene sets mined from supplementary tables of open-access papers
Resource: https://rummagene.com/

Genes (742):
DEAF1, MYBPHL, OXSM, EFHC1, CDH12, AIMP1, CCNB1, IRAK1, ITGA6, AP2B1, LPP, EBNA1BP2, USP33, MYOZ2, SSX6P, SAXO6, MIA3, DBR1, SEMA4F, AKT3, RNF13, DTWD2, GNB4, RPS6KC1, NDUFAF2,
KATNAL1, LRRC75A, WDR75, TMEM74, DPY19L1, L2HGDH, NUDT4, RAG1, CFAP20DC, SMN1, ABLIM3, NBEA, MYORG, GTF2H2, MFN1, DNAJC24, IAH1, MAPK8IP1, RIC8B, MAK16, NES, FOXP2, UBL5, CCDC18, ZNF235,
LPCAT2, TPRKB, VARS2, SERF1B, ZNF354A, LRRC28, TXNDC16, TMEM106C, NDC1, DISP3, AFAP1, GTF2H2C, CNTF, SSX5, SCARB2, ZNF45, GARIN1A, RRAGB, MLF1, ETFRF1, SPOCK1, CDK5R2, FAM177A1, POMT2, STMN1,
BLZF1, L3HYPDH, CDKN2C, DPCD, BTBD19, CDH2, AMPH, GLT8D1, SEMA3C, BTF3L4, WDR17, CSTF2, TACC2, DZIP1L, KIF23, SLC23A3, EEA1, TMEM253, SPATA6, SEMA3B, SLC25A14, MTX2, PPM1N, GRIN2A, RSU1,
MME, POLR1F, GPATCH2, JADE1, KRT80, FAM228A, BCAR3, DCLRE1B, WDR48, LGALS1, SSX2IP, PLA2G12A, RADX, DNAJC6, GPR19, GTF2H2C_2, VMA21, ANO8, NAT14, GNL2, PRPS1, CCDC148, SASS6, FBXO43, POGLUT1,
ADAM22, MAPRE3, TSLIG1, TMEM47, SCLT1, TRAM2, SYP, GRIK2, TMX3, GALC, TIMM17B, PHACTR4, SULT4A1, HES7, NOP58, PRIM2, SYCP2, ACOT13, SKAP2, S100A1, DRC4, SSX1, ADAM12, FBXL17, HRK,
FAM76A, TMEM43, SOCS2, DNAJB5, IKBIP, SFXN3, ERCC8, DBNDD1, NUP107, ANXA1, ARPP19, SBK1, LSMEM2, OLR1, ZBTB8A, SAAL1, PHF21A, TIMMDC1, ZCCHC9, DBT, STXBP4, DDHD2, DNAAF3, PAQR3, SH3D19,
SSX2B, ANAPC13, SLC25A12, DNASE2, PLAT, SYNJ2BP, CDKN2D, ANG, DEPDC1, FBXO45, SKA1, AIDA, CRYZ, UTP14C, SLC25A37, KIF18A, SMN2, KIF9, MACIR, TMEM14A, SYAP1, CDHR3, METTL6, CNOT10, HLTF,
EXTL2, MASTL, CFAP210, RIOK1, EFCAB7, APBB2, TNNT1, PEG10, STAMBP, PAK1IP1, ZC2HC1A, COPS7B, MPC2, PRSS27, TUBA1A, SCAMP1, ACBD5, PGM2L1, TBCCD1, TPTE, NRAS, TRIM24, PLEKHS1, AGO3, ANKRD28,
TMEM52B, SMIM15, SH3GLB1, PSMC3IP, AKNAD1, BSN, ATP8B3, NCAPG, DNTTIP2, FN1, NR2C2AP, MTMR9, SNAP25, UTP14A, FRMD5, XYLB, PRMT3, NFE2L3, MTCP1, DST, AHCTF1, SHQ1, FBXL2, VEZF1, CHRNA5,
PLEKHA8, MAU2, CCDC126, ZNF846, RAB33B, TBCE, AKR1E2, ETV1, ACTL6A, SKIL, ITGB1, CD46, NPRL2, CCDC112, CDC7, HTATSF1, RBBP8, GULP1, HILPDA, CYP2R1, GXYLT2, ITGB1BP1, BCO2, RASGEF1C, ILK,
KIF11, DCPS, KCNH8, HDAC8, LIN54, TAF9, RAB11FIP2, ALK, PDP1, SSX4B, MAPK8IP2, AP3B1, RNASE4, ECT2, EAF1, NOP16, SYCE2, IFT81, POMGNT2, PRKAR2B, DMPK, TAX1BP1, THOC7, MMUT, RPAP2,
ZNF266, CYB5R5, ARL14EP, WDR12, PRPF18, INTS12, KCTD6, CEP44, TRIM36, HPF1, OFD1, CNTLN, FHDC1, CALU, DEK, CCDC174, HECTD2, UBXN2A, RAB23, CMC4, CLEC5A, LAMC1, MAML3, SSX8P, LRRC40,
ZMYND10, LYSMD3, H1-4, KIF15, BCLAF3, MIER1, WRN, GNPDA2, PIMREG, NEK11, ATP6V0A4, PPP1R14B, CRYAB, POU3F2, ZMYM4, TMEM67, CENPF, ELP2, CHN1, PPT1, KCNJ14, ARMC10, LOXL2, TNIK, TTC17,
KIAA0586, HAUS6, ZNF562, GRPEL2, PTPRH, CELSR3, ARB2A, KBTBD4, DYNLT2B, PLCB1, RASSF8, PARD6B, TTLL7, POLR3G, CMC1, ZNF23, FOXD2, ATL3, GCFC2, TCAF1, OXSR1, WDR41, RAD17, CADM1, SUCLG2,
GNG12, HESX1, BRME1, SLITRK6, ATG12, FAM32A, SEC22C, ASNSD1, F2R, NUP35, SSX2, LRRIQ3, FPGT, ADAM17, SRPK3, NUCB2, GRM5, SIKE1, MINDY4, MCUR1, ZBTB25, EIF2B1, TIPRL, PACRGL, DLG1,
SRPX, GUCY1A2, TPMT, ZNF354B, LAMB3, STKLD1, ZZZ3, DRC10, CKAP2L, MIGA1, CDK6, DYNC1I2, COL18A1, CAVIN3, ABCA3, CEP55, NR1D2, ADCY1, FRMD3, RCOR3, LCORL, MDFIC, DPYD, FAM50B, ARHGAP12,
PBK, ARSK, KIF20A, SCN8A, SNAPC1, RHOC, VPS54, USP53, BPGM, RAP1GDS1, PPP2R3A, COX20, E2F5, ZBTB38, KCNH4, P2RY1, ONECUT1, TRIM9, LZTFL1, KDM1B, MAP7D3, PRDM6, THUMPD3, ATG3, GTF2H1,
USP6NL, MYOF, MYNN, NHP2, CCDC34, PHF19, DSEL, NOL10, PKN1, LVRN, SGO2, ITGB5, CUL4B, CARS1, SLC25A43, MYRIP, ZNF124, RAB8B, KCTD3, TRIM45, NT5C3B, TMEM161B, COL8A1, ATAD1, DNAJC19,
ITGB8, ZNF644, CDH19, CMSS1, DAXX, SENP2, KLF6, MRPL47, TP53BP2, CENPQ, OSBPL11, SPIRE2, POLR2H, CCDC110, PDE6D, PDE1C, TSR1, PPP2R5A, AZI2, FARSB, HSD3B7, RBFA, IDS, SSX4, SYT3,
SERPINE2, ACRV1, CNN3, IMMP1L, ZNF136, IRS1, ACYP1, RCAN1, EXOSC9, SSX9P, ASB8, PHC2, OLFM2, MRI1, TAF9B, CGGBP1, RAPH1, SPRED1, TUBB3, MEAF6, ZNF670, KXD1, BRSK2, AGBL5, MAP4K5,
CAMSAP2, DISP1, SRI, ASAP2, AP1M1, TSG101, HYLS1, ZNF880, ENHO, CASD1, KCP, KHDRBS3, FAM227B, CFAP69, PRXL2C, HDAC9, HYKK, ARHGAP21, WDR83OS, SCRN3, HSPB2, IFT74, RRP15, HSPA4L, PELO,
PHAX, LCLAT1, TAMM41, MATCAP2, FANCB, FIGN, MEGF10, ACOT9, SUPT3H, CAPN2, S1PR2, APLP1, EIF1AX, EIF1AY, ZNF473, PRNP, EPOR, RASSF4, ARL6, DLEU7, SCG2, TRAM1L1, H2BC13, TAF1A, NT5E,
SCRG1, CWC27, CNTROB, KCNIP2, SCN2A, TCP11L1, ATP2B2, SLC38A9, RSRC1, VPS8, ITGA3, PRKCI, RALA, LBX2, RBM44, PRRG1, MAMLD1, DNAAF4, SNX4, SLC35F1, SAP30, B4GALT6, ABCB10, GPATCH4, GPR39,
MAST1, HDGF, MOCS2, MRPL3, EEIG2, SCHIP1, ERO1A, NOC3L, PROS1, GDAP1L1, PLXNB3, UBASH3B, SCMH1, VAX1, SERF1A, GRPR, MNS1, XPR1, ALKBH8, CPPED1, IQGAP3, CDKN2B, USP47, NUDT3, ZNF561,
AKAP9, POLR1G, NME7, FPGT-TNNI3K, ANKRD26, MIMS1, CDH6, NCKIPSD, MED20, LRRC58, ITGB3BP, COA6, CACNA2D4, UXS1, KCNN4, KCNIP4, SPRTN, GNPAT, GSK3B, METTL5, SEC22A, RDX, PIGK, ZNF654, SLC25A26,
TNNI3K, ARMCX5, ANO6, SFRP1, HSD17B3, MCAM, SSX3, LRIF1, MYBL1, NEK2, CEP83, NR2F1, LMOD3, NUF2, NR2F2, KGD4, CTDSPL, CRBN, GPR137C, KLF11, ZNHIT6, IL1RAP, UTP25, SDCCAG8, SRCIN1,
COLGALT1, LIPT1, MRPL34, HTR1F, GPR176, USP31, CENPE, DCUN1D1, NLGN1, NSUN6, PRRT1, APC2, GPSM2, SLC35G1, BBS7, MATN4, DYRK3, FAF1, AP1S2, CCDC15, SPEF1, CUEDC1, APLF, AP2M1, ANLN,
SETMAR, OPN1SW, LMLN, KIRREL1, HYAL3, ACVR2B, PHF14, TRIT1, TUT4, ELP4, CDKN2A, CENPA, ZNF25, SLC27A5, LANCL1, TUBB, SLC25A36, DYNC1LI1, B3GALT2, DDIAS, PCNX4, EHBP1, PLEKHA8P1, TIPIN, ALKBH2,
GAS7, RTBDN, ODF2L, SSX7, PARP2, PRSS12, NDRG3, NIFK, DNAH7, TPTE2, SSB, PPT2, KIFAP3, PLCH1, PHLDB1, SNX24, ENTREP3
